# KAT2B (part 1 of 2)

Organism: Homo sapiens
Source: Harmonizome dataset ENCODE Transcription Factor Targets
Set type: transcription factor
Association: target gene-transcription factor associations by binding of transcription factor near transcription start site of gene
Measurement: transcription factor DNA-binding by ChIP-seq

K(lysine) acetyltransferase 2B. CBP and p300 are large nuclear proteins that bind to many sequence-specific factors involved in cell growth and/or differentiation, including c-jun and the adenoviral oncoprotein E1A. The protein encoded by this gene associates with p300/CBP. It has in vitro and in vivo binding activity with CBP and p300, and competes with E1A for binding sites in p300/CBP. It has histone acetyl transferase activity with core histones and nucleosome core particles, indicating that this protein plays a direct role in transcriptional regulation. [provided by RefSeq, Jul 2008] (NCBI Entrez Gene Database, 8850)

Genes (4420):
LOC100289561, GATC, PQBP1, SLC30A6, ZNF521, TBX6, RFX7, ZNF747, MTMR12, NQO1, RAB30, GSPT1, ARMC5, BAGE4, CPNE1, TUBD1, NFATC3, COQ8B, ATP5MC1, EXOC4, TIGD3, ZBED5, ZNF575, CALCOCO1, NOP53,
UBE2I, RAB2B, MTRF1L, SLC4A2, PURB, MYO3B, PLOD3, IFITM1, VDAC2, PPM1A, AGO3, ZNF140, MAPK9, NVL, RPS3, WDCP, TMEM39A, SSBP1, CCDC121, TP53I3, NUP133, ENO1, ZNF595, ZNF582, SMAD5,
RBM10, ACBD3, ZC3H12C, OR9Q2, ERI1, RPL13AP5, ATP6V0A1, UEVLD, EMSY, CHMP5, SUGP1, CDC6, ZNF764, TMEM38B, PPP2R5D, GPR3, NKAPP1, LRRC57, COPB2, ISY1-RAB43, STK16, AP4S1, FURIN, KIF18A, RPRD2,
NCAPH, SLC35A5, NDUFA11, STX3, PAPOLG, SNORD27, SMIM11, CYP26A1, AFF1, GABPB1-IT1, SLC33A1, LRP5, ZNF180, COX7A2L, USP5, NYAP1, KLHL18, ZNF136, MIR4651, CALM2, ERN1, SLC7A6, MGME1, LOC153684, ZMYM2,
HYAL2, TMPO, MCRS1, ICAM1, NUP85, FAM149B1, DNM2, SCARNA2, TNRC18, MKRN2, DDX49, RPS20, MIR5047, MTERF3, TECR, SLC25A16, ITPKC, PLS1, MANEA, DCPH1, PJA2, ZNF219, CEP70, EBAG9, SPEN,
ANKRD50, PRKDC, GINM1, IPPK, PUM1, HSPA14, DAGLB, KBTBD3, C1orf53, ZMYM4, UBALD1, RDH10, RAB10, NMNAT1, RPS24, H3-3A, U2SURP, ZDHHC5, MIR3064, POLR3A, DDX5, TMEM116, ELOC, AEN, GRB2,
MAPRE2, EPCIP-AS1, RRM2, UBFD1, USP8, TTC21B, CETN3, SNHG6, DYNC1LI1, ZNF280D, MRPL1, CENPK, TLCD1, TTLL4, CCAR1, MIR3153, USP38, SNORA57, TMEM14A, CFAP77, SESN3, SIK1, SCLT1, ATP6V0B, PSME3IP1,
GPBP1L1, MED15, AGA, MAP3K8, MIR762, CRY2, HNRNPH2, ZNHIT6, C6orf89, EIF2B1, LSM3, PTDSS2, CSAD, GCNA, ZNF281, PIAS1, SSX2IP, FUCA2, TGFB1, RPS6, WDR76, MAP4, DDX3X, EOLA2, SNRPF,
CCDC90B, ATP6V1G1, GOLPH3L, TAF12, TUBA1C, APBA3, MRPL39, TMEM38A, MIR4311, TRMO, N4BP1, H6PD, C11orf58, INTS12, ATPSCKMT, C8orf44-SGK3, RNF40, MIR3615, MAP3K7, TEDC2, LOH12CR2, PHF8, RAI14, LINC00339, SNORD60,
SLC25A38, SOS1, CCDC167, FCHO2, TRIM37, TMEM123, ZNF274, ZNF841, ODAD3, ST6GAL1, MTIF2, TMEM86B, MAP4K2, TAOK2, CUL5, FBXO7, INO80, ICE2, HINT1, ZNF770, RPL32, ZBED8, FADS1, TRIM28, NKTR,
DXO, STMN1, CCNG1, JAK2, GAB3, ANKS1A, PRPF8, PLA2G6, CREM, NDUFS5, CHPF, SPHK2, MACC1, HEYL, HNRNPLL, NOTCH1, ZNF432, MRPL41, MFGE8, BAG4, PLB1, BRCA1, SLC60A2, ZNF79, AGPAT3,
ZNF524, GTF3A, FANCF, GLYR1, ETFDH, ABCC10, ARHGEF12, POLR1G, NECTIN2, BRWD1-AS1, TROAP, TRIM22, YWHAG, NUP155, TMEM39B, DNAAF3, GIN1, RNF7, TCP1, CCDC18, SLC25A3, LOC100287944, ZFC3H1, TXNL4B, TMEM179B,
UBE2D3, METTL15, OXSR1, SNORA7A, DDB1, NMT2, SMG9, H2BC8, BCLAF1, ERCC6L2-AS1, BTG3, NADK2, SEMA4B, TTC5, SYK, SYCP2L, TAS2R39, MIR335, GUCD1, ASAP2, RGS9BP, SYS1-DBNDD2, ZNF174, ESF1, MDM2,
PPP1R14A, ATXN7L3B, DNMBP, PKN3, ZC3H6, ZNFX1, AIMP2, RTCA, CMTM6, CDR2L, TIGD5, ATP13A1, FAM161B, CDK11A, DDX18, LOC100507501, TRMT61B, KLC1, LMAN2, ARL4A, BTD, PSD, CBLL1, CENPS, LOC100131655,
LRRC8A, LOC344967, DDAH2, SPECC1, PCBP1-AS1, RSRP1, IK, LOC400548, RPL32P3, RNU6ATAC, FAM156A, E2F3, ERLIN2, OXR1, SRGAP1, SLX9, CAND1, H2AC6, ANAPC5, NAA15, CDCA3, TMEM63A, BAGE2, NXF1, HMOX2,
ZNF280C, ZNF500, MTRFR, HNRNPA3, OGFOD1, VRK3, PGBD2, H2BC21, SCNM1, WDR19, ERH, CAPN7, FBXO30, INIP, ZBTB48, RAD9B, PRPF38A, DCAF7, MRPL37, FAM53C, RRAGA, CCDC7, RBBP8, JMJD1C, PTTG1IP,
SNORD30, GLIS1, ZBTB34, SAFB, P2RX6, RAB34, SDCCAG8, NDUFC2, LOC100131691, FBXO22, FSD1L, LOC100506172, LINC00052, SNORD62B, CLTA, ZNF263, KRTAP12-2, ACTMAP, UBE3D, TRAPPC12, METTL21A, SRP72, CA14, MIR563, NR6A1,
HNRNPD, IRGQ, SFXN4, DHX8, H2AC20, RNF25, TBC1D13, USP51, ATG2A, PPFIA3, ADK, DNAJC21, BLM, SRSF9, FKBP5, ALG1, CPNE7, KMT2D, HSPA13, SLC27A4, USF1, COP1, MASTL, RRS1, SLC35B2,
MIR105-1, SRFBP1, SP1, MCCC2, SLC39A13, ZGRF1, NBPF10, PANK2, TRPM7, NDUFB7, DMXL1, CRELD1, ZMYM6, RBM8A, CNKSR3, PSMD5, RBM3, GGA1, RMI1, MTHFR, LEO1, CBX4, TXNDC12, TMEM14C, NUDT18,
NUDT8, WBP4, LYRM9, SNORD12C, ODF2, MAN1C1, MED19, TRIM59, FLNC, LZIC, WDR74, ACD, CRTAP, TMEM183BP, RMC1, CDCA8, FLJ37035, MTG2, TPR, CDKN2D, C1orf52, TMEM128, CCT7, OR6B1, H2AX,
EXOC8, DNPH1, SYNGR4, SYCE3, DENR, UBN2, SLC3A2, BNIP2, ADCK2, PNPLA4, AQP9, TIPRL, CFAP20, FAHD1, PALD1, HIGD1A, SCGB1C1, TBC1D9B, ESCO1, BORCS5, SEC16A, BIRC2, UBE3A, HDAC11, ABHD5,
SLC19A1, SNRPD3, SSH1, SMIM12, SPTY2D1, CHD8, NSMCE1, LAMTOR3, USP49, SNX17, KIF20A, PGBD4, C1orf74, ODR4, GYS1, ST7-OT4, TMEM120B, NUP153, HNRNPA1, TSLIG1, WDR5, CSTB, MIP, RANGAP1, RNPS1,
KLHL8, C11orf71, DNM1, UBE2G2, NANS, RPS14, EML3, URGCP, MXD4, RPL23, SLC9C2, PRKD2, MIR191, CBX3, EIF3I, NDUFA8, TMEM242, ING1, FAM227B, LOC728743, MIR636, DOLK, LEFTY2, NHERF1, TSFM,
MTDH, VRK2, HSD17B11, SKIDA1, MIR663B, KLC4, ZNF565, MIR3154, DHX34, GGN, ZNF143, POLR1H, POMGNT2, POLH, AARS2, ZNF25, CLDN8, MIR144, SPRYD4, LINC00482, PPM1D, MCFD2, CYB5D2, SNHG12, CSDE1,
SNHG32, DNAJC1, KCNN1, SDCBP, BCL2L12, TAF4B, CCT5, ZNF84, NCK1, PDE6D, C2orf15, KDELR1, ARPC4-TTLL3, ARID3B, AKR7A2, RFX5, NACC1, LINC01465, ACAA1, ZRANB2-AS1, SNORA26, HEMK1, IST1, WWP2, PABPN1,
NPHP4, FAM199X, ING5, PABPC1, EID2, LCA5L, MIR3191, SNORA21, KIF1B, SLC25A44, EML6, MICOS10, ZHX1-C8orf76, ZNF707, GID8, MTFP1, IGSF9, CDC14A, RNASEH2B, C11ORF48, GTF2H5, SNX10, RANBP10, DHX38, IGFLR1,
DGKE, ERI2, RRAGC, UBAP2L, SON, MALSU1, ZNF436, DEGS1, RPL39, DROSHA, TBX18, CC2D1B, MRPL42, FLT3LG, SNORD43, TMEM107, SNAPC5, RNGTT, POLRMT, CS, CTF1, KDM8, GSTCD, H3C10, LRRC8E,
ATG12, FLVCR1-DT, NAPA, LOC100130691, H2BC15, RTL8A, MIR138-1, MRPS22, ANAPC1, UBQLN1, YARS1, MAPKAPK5-AS1, SERPINH1, FAM168A, SNORD58C, ZNF639, FHIT, SNORA17B, ANKRD40, TMEM18, CIRSR, FBL, KCTD21, ENTPD6, TRIM25,
MRPL48, MIR3912, VPS29, PTGES3, ESCO2, RPL5, ATAD3B, ACP2, CASP9, DTL, SF3B5, CPPED1, EIF1AD, ASZ1, HFE, MDC1, ENKUR, INSIG2, BLVRB, BAGE, ZNF503-AS1, SNHG1, LOC100288069, ARHGAP19, TRIM13,
ZC3H4, HYCC1, TFF3, GNG4, KDM3A, RPS27L, HNRNPH1, MYH7B, RAB32, SSNA1, VAPA, SURF4, SERF2, ZNF442, RAB18, TCERG1, PHOSPHO2, MRPL4, ITM2B, TUBA1A, CCDC136, B4GALNT1, MAP2K7, PAIP1, DPF3,
GALC, SLC30A3, CATSPERD, LNPK, STXBP3, SOCS4, MARK2, UBR3, KLF14, WDR70, MYLIP, INTS4, PUS7, ALG5, ABT1, RTEL1-TNFRSF6B, SMIM7, RCL1, REEP6, GNPNAT1, CILK1, AKR1A1, ZNF184, MACIR, RHPN1-AS1,
ASCC1, PPP4R3B, GPN3, ASXL2, ARAF, IMP4, MACROD1, XXYLT1, H2AC16, GALNT11, TUT4, ILF3, MIR3939, STOM, TCTN2, PKP4, NME4, DNA2, TAS2R3, RPL28, LRRC36, RNF146, RACGAP1, ACTR10, ZNF398,
NOSIP, ZNF282, MORF4L1, RPS2, LOC440700, ATP5PO, ADAMTS3, SOCS1, RBBP4, ALAS2, PALMD, MRPL27, MBOAT7, SIPA1, HCG26, MIR4519, ARHGAP19-SLIT1, ODAD4, BDP1, SMC4, BMS1, RHOT2, ZNF487, EEF1AKMT3, SLC35B3,
LRRC46, USP15, PYGO2, AHNAK, SPG11, PLK4, ZNF709, CARNMT1, PPP3CB, SNORD62A, RPS15, AP3M1, TFE3, VPS35L, RSPH3, C11orf24, PNRC2, BCS1L, LOC643770, IRF2BP1, RBM48, PGAP2, ROCK1P1, ZNF808, RABGAP1,
TMEM50B, CNOT4, PRSS1, MGC16275, MIR200C, TMEM94, SLC4A8, NINJ1, TOP2B, CAMKMT, ZSCAN32, MIR1915, TRUB2, CENPL, KHDC1, HPCAL1, RPLP1, FAM162A, LIPC, PRORP, CFAP68, DESI2, SRRM2, SLC25A40, SGPL1,
FBXO38, RRM2B, LBR, GRK4, CTXN1, FKBP8, SPATA2L, USP11, ACO2, SNORA24, MIR3199-1, PLD1, FHOD1, ADPGK, LARS2, NT5C, RPS12, POLR2A, ZFAND3, RPS19, RAMAC, TLE3, SRSF2, VEZT, TRIM58,
RLF, DIP2A, GBGT1, SETD1A, EIF4G3, FUT2BP, TRDMT1, AHDC1, SMIM5, BACC1, CIAO3, PTBP3, MVK, HIKESHI, RFC2, DRG1, MED23, OS9, PLEC, CD164, TNPO3, ATF5, WDTC1, SANBR, MMACHC,
TPD52L1, ACSF2, LOC100507373, BCL7C, MYCBP2, ANAPC2, RNF168, MIR1304, CDK5, RPSA, SUV39H2, KLHL28, UBE2Q2P1, SDHB, RIOK1, GLTP, ERCC6L2, RABEP2, SNORA70, DIDO1, B3GLCT, BBLN, SF3A3, GPHN, DNAJB2,
EIF4EBP1, LUC7L3, LRRC8D, CDK2AP2, LRP10, NUP42, TSPAN12, RAB11FIP3, COMMD4, DR1, UCK1, LIMD1, TSPAN3, ZNF224, SACK1H, APBB3, RUBCN, OAF, C18ORF21, VWDE, TMX1, MRPS26, LOC100288846, HARBI1, AZIN1,
TOMM40L, CTU1, ANKRD24, PTGER1, HNRNPUL2-BSCL2, INTS15, DRC5, ANKRD52, STK4, TIMM10, ERICH5, MAP3K14, SEPTIN6, GOLPH3, PPM1J, UBE2D4, STAT6, CCDC43, FOXL2, PSMB2, DNMT1, ZNF212, ZNF10, SPATA33, CFLAR,
ENSA, LRIG2, MTA2, SPC24, PPIL3, HNRNPH3, MAD2L1BP, MYL6, GMEB1, XRCC6, THAP1, ZNF708, SNORA84, ARMH1, AP5S1, LIN9, PITPNM1, ARPC5L, TOX4, RPL34, CLEC11A, TENT5B, HINT3, IBTK, CCNL2,
FDXACB1, CCDC142, ASB8, PPP1R3E, LSR, FANCI, CENPP, BRD8, ZNF623, MTX2, NPC1, VPS18, ABCD1, BRK1, SNORD50A, RILP, LIN52, TTC28-AS1, HEXIM1, RIC8B, UFSP1, TRAPPC6B, NIPAL1, AFG3L2, GFER,
TAS1R1, ECI1, CBX1, LIMS1, SNRPD1, SUB1, MARS1, AP3D1, DEPDC4, GPATCH8, ATP6V0A2, NPY4R, MUS81, ZNF800, MIR4690, EIF2D, GNRHR2, ASB6, GLE1, NFYA, MIR770, PRDX5, CANX, NOC4L, DYRK3,
KARS1, COIL, RBPJ, NOL3, ZNF426, SAP30, AIRE, ZBTB47, RAB11A, FZR1, NUP188, JUND, COMMD9, MRPL22, TP53BP2, TRERF1, WIPF2, PRMT1, MRPS25, MYD88, OSTCP1, CENPBD1P, DDX46, KIF27, CCDC87,
EEF1G, TBX21, PLEKHA8P1, LRP2, MRPL10, DDX50, MIS18BP1, C1orf50, IPO11, NRSN2, ERLIN1, TFPI, SENP1, ZSCAN29, HP1BP3, SNHG11, COX5A, NEURL2, ZNF569, EID2B, GCLC, RPS6KB1, PPIL4, RTN3, BRPF1,
COCH, TLE5, CDK13, TRIM23, CBR4, SETDB2, DIMT1, DDIT4, TTBK2, CFAP299, AAAS, COG4, SLC75A1, USP3, MNMIP1, FOXA3, SCARF2, IFRD2, ESPL1, CARHSP1, CHD2, AFG2B, STAG1, SLC30A7, COX11,
METTL18, EIF2S1, ALDH9A1, RPS16, PRPF3, UBE2K, INCENP, MIR4515, HAUS8, NMU, GADD45B, MTHFSD, LENG1, UQCC5, RPRD1B, PDHX, TESK1, CD58, EGFL7, RRP1B, PNPLA6, PEBP1, MZT2B, SPCS2, DYNLL1,
PRRC2C, LOC653486, NAA38, SRGN, OR1N2, PRC1, TXNDC11, INTS7, PRP4K, ZNF236, RALY, RNF157, ZNF106, CCDC47, HADH, LANCL2, BLOC1S5-TXNDC5, GSK3A, RPL38, AVPI1, KCNN4, ZC3H10, ELP5, SLC7A6OS, SPEN-AS1,
FOSL2, SS18, SNORA6, GDPD5, UNC13D, HSP90B1, H1-4, MCTS1, KCNH4, GLB1L, SELENOI, ZFYVE9, RAB42, TMEM97, HCN3, SNORA68, IRF9, KRT8, LOC100506746, LARP7, TBP, CCR9, MIR185, SLC26A9, H2AZ1,
ZFAT, DPH7, DEPDC5, NUDCD2, RPS4X, SNORA72, MRRF, MIR425, SNORA17A, USP18, TCHP, VPS33A, MIDEAS, SPG7, PHF12, VPS35, PFKFB4, CDC37L1, DDX39B, MED4, GTPBP3, PEX13, CNIH1, MAPK1IP1L, SCFD1,
CEP85, METTL4, AKR1B15, BAG2, CPEB2, C19orf73, RIC1, CHGB, IL15RA, DCAF10, U2AF2, MIR4750, SNORD15A, PACS1, SMG5, CSE1L, RPL41, STRIP2, SLC39A8, JUN, TBC1D15, PCYT1A, CENPT, RTN4RL2, FAM216A,
MBNL1, IBA57, PSMA8, WDHD1, ZNF428, TSPYL1, LOC100133286, CDC42EP4, EDRF1, EVL, ZNF780A, ATG10, LAMTOR2, EPHB4, NSMCE3, KCND1, CALM3, SREBF1, NDUFB10, SLC35E3, RSPH6A, CNDP2, TIMM44, RACK1, PDE3B,
IFT56, CATSPER4, ACOT13, LINC00310, PMM2, PDIA4, CEP350, OR2A5, MFSD11, HRC, PRIMPOL, SAPCD2, PNKD, HNRNPA2B1, B9D1, XTBD1, PTCD1, LOC389247, KANSL2, SAR1A, NSMF, NASP, DENND2A, POFUT3, GSTA4,
OCIAD1, ARL2BP, FTCD, NUDCD3, SLC43A1, NMRAL1, NME1, ZSCAN22, TPMT, BBIP1, MTIF3, RPS26, ARK2N, FANCL, FBXO15, KLF6, BLOC1S5, SCN9A, CACFD1, FAM131A, RHPN1, LOC100507217, MIR484, SAGE1, RMDN1,
DKKL1, USP20, ZNF700, RUSF1, TMEM267, XIAP, PPP2R3B, CSTF2T, PHIP, COPS7A, MIR3189, ELL3, EHD2, MIR1224, URM1, PBXIP1, ANKS4B, CENPF, CHAMP1, OR4K2, CTDNEP1, ZFAS1, CWC25, LAMP1, USP53,
KIF11, LIN54, MPDU1, C9orf163, TRIM5, EHD1, ZKSCAN2, OSGIN1, TXNDC2, EAPP, UCKL1, SRRT, TMEM170A, WDR83OS, YKT6, MRGPRX1, SAMD1, MTERF1, DCTN4, GABPB1, SHOC2, LIPT1, AFG1L, BAG1, SNORA50C,
ARSK, ZBTB39, ASF1A, CRBN, SNORD58A, H2BC13, CCDC85B, SMDT1, CRIPTO, TNS2, MIA2, CCDC28B, PGLS, RPL18, MBD3, SYPL1, RAB33B, SIRT5, TK1, GABBR2, AIRIM, LYSMD1, UNG, TAMM41, APEX1,
VGLL4, EED, CENPN, TMEM191A, SAAL1, CPSF4, DLK2, RAB5A, TNK2, RFC1, EMC8, MPP1, CYB5D1, TMEM53, PEX1, RPS15A, CDC123, TMEM63B, SEC24A, CDC5L, RBM12B-AS1, ODAD1, UPF2, ELP2, PEF1,
COQ10A, TMCO1, CLHC1, PRKACA, ATP5MJ, AFF4, MAP1S, IRF3, TUG1, ZNF260, JARID2, SGO1, NOB1, NIBAN1, ANAPC4, SDSL, SNORD93, ASF1B, MIRLET7I, MORC3, GPN1, TMEM87A, RAP2C, C19orf47, MIR1281,
TMEM68, PLA2G15, ATG13, TMEM62, BYSL, CBX2, IFT140, SPAG9, FTSJ3, ACBD5, TIGD1, SPI1, CRLF3, ZNF497, MRPS30, PLEKHG4, HEATR5B, OSGEP, PPP1R15A, LSM1, MAGOHB, ATP5IF1, SUCO, TPI1P2, LUC7L,
DEK, PCGF1, FLVCR1, MAP3K6, JADE2, ST8SIA6, NEK8, RBIS, NDUFB9, CLSPN, DEDD, FUCA1, SRSF10, HSPA9, PRCC, ENOPH1, MPC2, MTCP1, WDR6, SLC4A1, DDX42, PPIL1, INO80E, KHSRP, KATNBL1,
RSBN1, CHMP1B, NCBP1, GMPR, COPS5, YIPF5, SLC1A4, OSER1, GNPDA2, DKC1, WEE1, THAP3, COX4I1, COA6, PPIH, ORC6, EMC1, CAGE1, TEX261, ST3GAL2, CAPN2, FBXO9, GTPBP2, ELOF1, PIGU,
MIR639, TOR2A, C1orf174, ZNF655, CCDC12, PARD6A, UQCC6, ABCA11P, PDE8A, ACOT7, WARS2, SNORA14B, ZFPL1, ID2, KIFAP3, CRAT, HACD3, DUSP29, AFDN, EPRS1, TP53, UBR1, NUP35, PDCD6IP, VIPAS39,
CCDC144BP, FAM8A1, DHTKD1, SLC25A4, MECR, AIFM3, TOR4A, SLC16A3, SNORD26, CEACAM5, ZNF318, ZNF607, TDP2, GAK, CASP8AP2, METTL9, LRP8, MARCHF6, RBM12B, EFHC1, TUFT1, NCBP2, IL40, MIER1, MICOS10-NBL1,
GIPR, GDPGP1, SNORA44, ZHX1, PARN, OTUD5, QPCTL, AHSA1, ZNF384, DBP, LOC644656, MRPS18A, ZNF324B, HAUS3, NCOA3, MIR663A, RNF34, SLTM, UBP1, C8orf44, MAN2A2, ARIH1, TIMP1, ACYP2, FCHSD2,
CDK19, SERTAD1, RTN4, CNOT6L, ZW10, ZNHIT1, CYP20A1, TRIM24, RAP2B, GANC, EPOR, H2BC17, PPP4R1, POLR3G, POLG, SAYSD1, SLC66A1, FEN1, OIP5-AS1, MCUR1, ZNF496, TMEM263, TMX2, ZSCAN30, CLPB,
CPSF7, PPRC1, STAT3, TPD52L2, HIRIP3, TRIR, ARFIP1, RNF11, CILP, MBTD1, SLC25A53, LINC00273, CPA1, U2AF1, PLEKHA8, ANO8, WDR4, PLSCR1, RBM39, RPS10-NUDT3, CEP43, MRPL34, RUSC1-AS1, STIL, METTL8,
HHATL, POMT1, TRPM4, ZNF48, COX8A, DLL4, AIP, RNF216P1, CDKN2AIP, HCG11, SETD5, TM9SF2, C19orf48P, ATP5F1D, ZNF484, ARID4B, ANAPC16, ENY2, CERS5, DNAJB9, TMEM213, RMRP, PPP1CB, HSBP1, GPRC5C,
GAB2, DLD, TRIM8, MEMO1, SRPK1, HSPE1, PRRG2, RSL1D1, EIF4EBP3, CKS2, RPL26L1, STX4, DDX10, MBLAC2, NCSTN, GSE1, NDC1, SFR1, BTN2A3P, ARMC1, SLC35A1, MTNAP1, CDK5RAP3, RCC1, TMEM51-AS1,
RHEBL1, ZNF425, RPP25, MIR3917, DDX28, CAV1, SPATS2, NCAPG2, GDF11, SLC25A21, TCAF1, CIAPIN1, SWI5, CYB5R4, LOC100132146, MIR153-1, FDX2, RPS7, PEX12, LOC100131564, GLG1, LRCH4, ALAD, FAM220A, CCDC97,
MKKS, DNAJB12, ZFYVE28, PLOD1, RUSC2, MSH2, KLHDC2, DYNC1I2, TOMM34, STK26, POGLUT3, ZNF202, MIR4741, MIR3661, GART, HOMEZ, H1-5, PIK3R2, FANCM, HNRNPA1P10, KMT2E, LINC02716, USP14, SEPTIN2, PSRC1,
NECAP2, POP5, USP4, STK40, PRPS1, HOOK3, PSENEN, AKAP8L, DHX29, FANK1, H4C4, SNX16, ORC4, TTLL3, MIR148B, PLK1, VIPR1, MEIG1, ABCB8, OR2T1, ANKRD28, ORC5, DACT3, CYC1, HSPA1L,
GPAT3, ARHGAP18, MRPL2, YTHDF2, NDUFAF4, NDUFA7, ZNF253, FAM13A, SLC10A7, ADSS2, H1-0, TUBA1B, ZNF837, DENND4A, ADNP, LOC100507250, CANT1, SMARCA4, HACE1, GPCPD1, WDR89, PLCL2, PPA1, UFSP2, AMZ2P1,
METTL5, KMT2A, AFG3L1P, MIR3190, SLC16A1, LOC100506178, RCHY1, HEMK2, TMEM135, KIF15, TRAM1, ZNF672, THAP8, ZFP91-CNTF, CTSL, HADHA, ATP5F1B, TTC9B, ASH2L, MACO1, HMGXB4, SCAND1, TOB1, UBE2Z, CCR10,
PIGB, DDX20, SMIM15, PTP4A1, COQ6, CTSS, TMBIM6, DEF6, SNORD22, SCYL2, NR1H3, SNX1, TAGLN2, MFAP1, BANP, TATDN3, ZNF526, TERF2IP, TEAD2, SLC40A1, ZNF45, MIR638, CDC25C, TMEM243, FPGS,
PTGDS, CIPC, DCAF17, PDRG1, SLC25A45, ERBB3, EMD, MCM3, KIF3A, DCAF4, ZFP1, LACTB2, JMJD6, FGFBP3, ATL2, ATP6V1B2, PHF19, MICAL2, MAP3K3, PIGZ, PHF13, SPRTN, GAA, KBTBD7, USPL1,
SH3BGR, METTL1, SLIRP, HAT1, CCDC148, SLC25A32, SEPHS1, DDX59, ABI1, TLR6, ZZEF1, DCAF11, UNK, MEPCE, PUS10, CALU, ARIH2OS, PLAU, CRPPA, RNF216, TMEM41A, EVA1C, AP4M1, GALT, POLA2,
EHMT1, CYP4V2, RPS28, PTOV1, HLCS, HNRNPDL, SERPINB9, OSBPL7, NADSYN1, LOC148709, ETFA, GLA, GTSE1-DT, MIR4442, DUS4L, TIMM17B, DNAJC16, MIR1292, COQ2, C15orf61, CGB7, ITGB1BP2, MIR451A, WDR62, DALRD3,
TRIAP1, RBM23, SAMSN1, ATAD3A, LINC00235, SLC39A6, EIF5A2, DNAJC9, MIR1205, SIKE1, HSCB, DENND1C, GORASP2, RGL1, BLMH, MICU1, STAM, IRAG1-AS1, CNST, TCAIM, TICRR, KIFBP, UBR2, PRPF4, H2AC4,
CDC26, TMEM183A, ADGRF3, CCDC9, ATMIN, TMTC3, ELP6, CTCF, ABCF2, ABCA17P, SARS1, PCNA, TMEM72, PLPPR2, LATS1, SNORA3A, AKAP1, NSRP1, POT1, C5orf15, OVCA2, PARP12, NUCB1, ZNF692, MAPKAPK5,
SNRNP70, MSN, ATP6V1H, TRADD, TRAPPC3, EIF2S2, MIR3124, MIR1908, EEF1A1, CFAP418, LMNB1, MGAT2, RPUSD3, GRK6, NUDT4, DNAJC9-AS1, MIR4781, DOCK8, ANKRD27, EREG, CYB5B, GDF15, PTGER3, ST7, RINT1,
SELENOT, TMEM79, NME3, FSBP, ZFP91, VPS26A, SLC35B1, HAGH, WDR3, CAB39, MEAK7, HMBS, ATM, ZNF391, BRIX1, C9orf43, TMEM222, SCAF1, HOXC8, CDC27, BUB1B, CYB5R5, LOC100379224, NUTF2, BLOC1S1-RDH5,
NUDC, MALAT1, SNRPC, NTHL1, ABHD3, NAA40, NEURL4, WDR48, PCNA-AS1, CLN6, USP22, POLK, MAP3K20, C18orf32, SNRPA, THAP12, ZNF271P, TMEM167B, MIR1181, ZBTB45, ZNF619, SKIC3, CLCN6, PROSER2, ZBTB2,
PCCB, CRKL, CLCN3, SNHG8, MIR1539, CORO1C, TMEM192, SH2D3A, CCDC59, LACTB, VBP1, ATP6V1G2, MIF, BTAF1, TTC9C, MCIDAS, POLR2H, BAGE3, MPZ, P4HB, SEC11A, FAF2, ZNF414, MED18, CCDC106,
MMUT, MRPS11, MAP3K5, RMDN3, MOB1B, FEM1B, SF3B6, EPC2, LNPEP, SIX5, MEGF9, S100A13, THNSL1, ARHGDIA, TAS2R38, TMEM59, THOP1, PJVK, P3H1, ADI1, TCEANC2, TMED5, RSPRY1, LOC150776, PYCR3,
ACOX1, MIR1-2, RPL27A, VPS50, NDUFS7, HPD, LOC256880, EIF3G, PTH2, LOC727710, PAQR8, RPS13, RPLP2, SMCO4, EXD3, ATP5MG, RABEPK, UBE2M, UBASH3A, CDKN1B, DOCK8-AS1, TNNI3, NOP10, FAM3A, ZNF33A,
RPL35, HIBCH, DFFA, CCNT1, LRP1, KRAS, BCL2L13, EXOSC4, RPL15, HAUS2, KIAA1328, PCBD2, BCAP31, H2BC4, ZNF512, ENTPD3-AS1, MIR4449, BKGD, FAM76A, RAVER1, SNORA64, DNAAF19, IMPDH2, MBD5, DTWD1,
ECI2, EPHB6, CD2AP, UAP1, SLC4A1AP, ITPR1, CACTIN-AS1, SETD2, MIR4664, ANKRD10, MMAA, MIR3911, SYS1, IFT25, PNMT, IFT122, SMAD4, THOC5, C6orf52, ZNF142, CXorf38, RC3H2, HEXA-AS1, SNORD104, TMSB4X,
PCLAF, PRPSAP1, GPR161, TMEM165, SMPDL3B, TRAPPC8, CAMTA2, ANKRD30BL, TMEM69, SCFD2, CLTC, CCNB1, PREB, DYNC2I2, EDEM3, ZNF510, SEC24C, SNORA61, EMC4, SERBP1, PITPNB, NAXE, UBN1, SULT1C5P, AASDHPPT

Link: http://www.ncbi.nlm.nih.gov/gene/8850
